epithelial glial cell
Drosophila melanogaster, Alliance of Genome Resources curated wild-type expression

Cuboidal glial cell found in the visual system of larvae and adults, located more distal than the row of marginal glial cells. These glial cells contact marginal glia at their base (proximal) and satellite glia at their apex (distal), and constitute the only class of cells with nuclei in the neuropil proper, in the distal lamina.

Identifier: FBbt:00005721
Parent terms: is a neuropil glial cell; part of brain
Child terms with annotated genes: adult lamina epithelial glial cell (2); embryonic/larval epithelial glial cell (3)

Genes expressed here (8):
- Fic (Fic domain-containing protein): (adult stage, in situ reporter) PMID:22544313
- gcm (glial cells missing): (third instar larval stage, in situ reporter) PMID:16242405; (third instar larval stage, immunohistochemistry) PMID:16242405; 1 more
- gcm2 (gcm2): (third instar larval stage, RNA in situ) PMID:16242405
- HisCl1 (Histamine-gated chloride channel subunit 1): (adult stage, in situ reporter) PMID:18632929
- Khc (Kinesin heavy chain): (adult stage, immunohistochemistry) PMID:20127822
- lama (lamina ancestor): (third instar larval stage, in situ reporter) PMID:16242405
- not (non-stop): (larval stage, in situ reporter) PMID:11182084
- Vdup1 (Vitamin D[[3]] up-regulated protein 1): (third instar larval stage, immunohistochemistry) PMID:18262515

Further genes annotated to more specific terms (2):
- Ser (Serrate)
- w (white)
